Kinase: MAP3K4 (mitogen-activated protein kinase kinase kinase 4)
Species: Homo sapiens
Database: KEA3, prePPI library
Content: binding partners predicted by PrePPI

Interacting proteins (722):
AAK1, ABI1, ABL1, ABL2, ACVR1, ACVR1B, ACVR1C, ACVR2A, ACVR2B, ACVRL1, ADAM9, ADNP, ADORA1, ADRA2B, ADRA2C, ADRB2, AIDA, AKT1, AKT2, AKT3, AKTIP, ALK, AMHR2, ANAPC4, ANKIB1,
ANKRD17, ANKRD24, ANKRD33, ANKRD50, ANXA2, AP4E1, APC, APOA1, APP, AR, ARAF, ARHGEF6, ARRB2, ASB16, ATM, ATR, AURKA, AURKB, AURKC, AXIN1, AXL, BAG3, BAG6, BAHCC1, BAIAP2L2,
BARD1, BCCIP, BCOR, BCR, BIRC7, BMP4, BMPR1A, BMPR2, BMX, BRAF, BRCA1, BRSK1, BRSK2, BTRC, BUB1B, C1QTNF2, CAMK1, CAMK1D, CAMK2A, CAMK2B, CAMK2D, CAMK2G, CAMK4, CAMKK1, CAMKK2,
CAMKV, CAPRIN1, CARD10, CARD9, CASK, CASP3, CASP8AP2, CBX5, CCNA2, CCNB1, CCND1, CCND2, CCND3, CCNF, CCNG1, CCNK, CCNO, CCNP, CCNT1, CCNT2, CD81, CD8A, CDC20, CDC42, CDC42BPA,
CDC42BPB, CDC42BPG, CDC42EP5, CDC7, CDK1, CDK10, CDK11A, CDK11B, CDK12, CDK13, CDK14, CDK17, CDK18, CDK2, CDK20, CDK3, CDK4, CDK5, CDK5R1, CDK5R2, CDK6, CDK7, CDK8, CDK9, CDKL1,
CDKL2, CDKL3, CDKN2A, CDKN2C, CDKN2D, CHEK1, CHUK, CILK1, CIT, CKS1B, CLK1, CLK2, CLK3, CLK4, CNTRL, CNTROB, CRKL, CSF1R, CSK, CSNK1A1, CSNK1A1L, CSNK1D, CSNK1E, CSNK1G1, CSNK1G2,
CSNK1G3, CSNK2A1, CSNK2A2, CSNK2A3, CTNNB1, CTTN, CUL1, CUL3, CXCL6, CXCR4, DAPK1, DAPK2, DAPK3, DAXX, DBNL, DCLK1, DCLK2, DCLK3, DDR2, DDX3X, DGKI, DGKQ, DGKZ, DIPK1A, DIXDC1,
DLG1, DMPK, DNMT1, DRD4, DUSP10, DUSP16, DUSP9, DVL1, DVL2, DYRK1A, DYRK1B, DYRK2, DYRK4, EDN1, EFCAB7, EGF, EGFR, EIF2AK1, EIF3B, EP300, EPHA1, EPHA10, EPHA3, EPHA6, EPHA7,
EPHA8, EPHB1, EPHB2, EPHB6, ERBB2, ERBB3, ERBB4, ERCC6, ERCC8, ERN1, ERN2, ESPN, F2R, FEM1B, FER, FES, FGF12, FGF2, FGF4, FGFR1, FGFR2, FGFR3, FGFR4, FGR, FLNA,
FLNB, FLT1, FLT4, FOXO1, FRK, FRS2, FYN, GABPB1, GADD45A, GADD45B, GADD45G, GAK, GDF2, GDF7, GNAI2, GNAQ, GNB1, GOLGA4, GOLT1B, GPS2, GRB10, GRB2, GRK1, GRK2, GRK4,
GRK5, GRK6, GRK7, GRM1, GRM4, GSG1L, GSK3A, GSK3B, GUCY2D, GUCY2F, H2AX, HACD3, HACE1, HCK, HDAC1, HDAC3, HDAC4, HECTD1, HGS, HIPK1, HIPK2, HIPK3, HIPK4, HNRNPD, HRAS,
HSP90AA1, HSPA4, HSPA5, IBTK, IGBP1, IGF1R, IKBKB, IKBKE, IKBKG, IL6ST, ILK, INPPL1, INSR, INSRR, INTS14, INTS2, INVS, IRAK1, IRAK2, IRAK3, IRAK4, IRS1, IRS2, ITCH, ITGA1,
ITGA2, ITGA5, ITGB2, ITGB3, ITK, ITSN1, JAK1, JAK2, JAK3, JUN, KALRN, KANK3, KIDINS220, KIF21A, KIF23, KIF7, KISS1R, KIT, KMT2A, KRAS, KSR1, KSR2, LATS1, LATS2, LCK,
LIMK1, LIMK2, LMTK1, LMTK2, LRRK1, LRRK2, LTK, LYN, MACF1, MADD, MAK, MALT1, MAP2K1, MAP2K2, MAP2K3, MAP2K4, MAP2K5, MAP2K6, MAP2K7, MAP3K1, MAP3K10, MAP3K11, MAP3K12, MAP3K13, MAP3K14,
MAP3K15, MAP3K19, MAP3K2, MAP3K20, MAP3K21, MAP3K3, MAP3K4, MAP3K5, MAP3K6, MAP3K7, MAP3K8, MAP3K9, MAP4K1, MAP4K2, MAP4K3, MAP4K4, MAP4K5, MAPK1, MAPK10, MAPK11, MAPK12, MAPK13, MAPK14, MAPK15, MAPK3,
MAPK4, MAPK6, MAPK7, MAPK8, MAPK8IP1, MAPK8IP2, MAPK8IP3, MAPK9, MAPKAPK2, MAPKAPK5, MAPKBP1, MARK1, MARK2, MARK3, MARK4, MAST1, MAST2, MAST3, MAST4, MASTL, MATK, MDFI, MDFIC, MELK, MEN1,
MERTK, MIB2, MID1, MINK1, MKNK1, MKNK2, MLKL, MMS19, MOS, MRE11, MTA2, MTOR, MUL1, MYLK, MYLK2, MYLK3, NBAS, NBN, NCK1, NCK2, NCOR1, NDUFS4, NEDD1, NEK1, NEK10,
NEK11, NEK3, NEK4, NEK5, NEK6, NEK7, NEK8, NEK9, NFKB1, NFKBIA, NFKBID, NIM1K, NLK, NPHS1, NPM1, NPR1, NRBP1, NRBP2, NRK, NTRK1, NTRK3, NUAK1, NUAK2, NUDT12, NUP43,
NYAP1, OBSCN, OXSR1, PAK1, PAK2, PAK3, PAK4, PAK5, PAK6, PAN2, PARD3, PARG, PBK, PDCD4, PDE6G, PDE6H, PDGFRA, PDGFRB, PDIK1L, PDPK1, PDPK2P, PEAK1, PEBP1, PFN3, PHIP,
PHKG1, PHKG2, PIK3R4, PIM1, PIM2, PIM3, PIN1, PINK1, PKDCC, PKMYT1, PKN1, PKN2, PKN3, PLK1, PLK2, PLK3, PLK4, PLK5, PNCK, POLR2F, POMK, PPFIA4, PPP1R13L, PPP2CA, PRAG1,
PRDX1, PRKAA1, PRKAB1, PRKACA, PRKACB, PRKACG, PRKAR1B, PRKAR2A, PRKAR2B, PRKCA, PRKCB, PRKCD, PRKCE, PRKCG, PRKCH, PRKCI, PRKCQ, PRKCZ, PRKD1, PRKD2, PRKD3, PRKG1, PRKG2, PRKX, PRKY,
PRP4K, PSEN1, PSIP1, PSKH1, PSKH2, PSMD1, PSMD10, PSMD4, PTK2, PTK2B, PTK6, PTK7, PTPN11, PTPN6, PXK, RAC1, RACGAP1, RAD23B, RAD50, RAF1, RAP1B, RAPGEF3, RASA1, RASD2, RB1,
RB1CC1, RBBP4, RBL1, RBL2, RBM45, RET, RHOA, RHOC, RIPK1, RIPK2, RIPK3, ROCK1, ROCK2, ROR1, ROR2, RPS3, RPS6KA1, RPS6KA2, RPS6KA3, RPS6KA4, RPS6KA5, RPS6KA6, RPS6KB1, RPS6KB2, RPS6KC1,
RPS6KL1, RSKR, RUNX2, RYK, S1PR2, SBK1, SBK2, SCYL1, SCYL2, SCYL3, SFN, SGK1, SGK2, SGK3, SGTB, SH2B2, SH2D3A, SH2D3C, SH3KBP1, SH3RF1, SHC1, SIK1, SIK2, SIK3, SIRT1,
SLK, SMAD3, SMAD4, SNCA, SNRK, SOCS1, SOCS3, SORBS3, SORT1, SOWAHD, SOX2, SPEG, SPRED1, SPRED3, SQSTM1, SRC, SRMS, SRPK1, SRPK2, SRPK3, SRPRA, STAT1, STAT3, STAT5B, STK11,
STK17A, STK17B, STK24, STK25, STK26, STK3, STK31, STK32A, STK32B, STK32C, STK33, STK35, STK36, STK38, STK38L, STK39, STK4, STK40, STKLD1, STRADA, STRADB, SUMO1, SYK, SYNCRIP, TAB2,
TAOK1, TAOK2, TAOK3, TBCK, TBK1, TEC, TEK, TERF1, TESK1, TESK2, TEX14, TGFBR1, TGFBR2, TLK1, TLK2, TLR9, TNFRSF11A, TNIK, TNK2, TNRC18, TP53, TP73, TPR, TRAF2, TRAF4,
TRAF5, TRAF6, TRIB1, TRIB2, TRIB3, TRIM28, TRIO, TSC1, TSSK1B, TSSK2, TSSK3, TSSK4, TSSK6, TTBK1, TTBK2, TTK, UACA, UBC, UBR2, UHMK1, UIMC1, ULK1, ULK2, ULK3, ULK4,
USF1, USP1, VAV2, VAV3, VCP, VRK2, VRK3, VTN, WEE1, WEE2, WNK2, WNK3, WNK4, YES1, YWHAB, YWHAE, YWHAG, YWHAH, YWHAQ, YWHAZ, ZDHHC17, ZFP36
